Organism: Candidozyma auris
Source: Gene Ontology annotations
Aspect: biological process
Evidence codes: IEA electronic annotation

Genes annotated directly: acts upstream of or within, IEA (4):
B9J08_000961, B9J08_003740, B9J08_004253, B9J08_004917

GO term: nucleotide-excision repair involved in interstrand cross-link repair
Any nucleotide-excision repair that is involved in interstrand cross-link repair.
Identifier: GO:1901255
Synonyms: NER involved in ICL repair; NER involved in interstrand cross-link repair; nucleotide-excision repair involved in ICL repair
Parent terms: is a nucleotide-excision repair; part of interstrand cross-link repair
